# Schindler disease type 1

Organism: Homo sapiens
Source: Rat Genome Database disease ontology annotations
Evidence codes: EXP inferred from experiment; IAGP association of genotype and phenotype

A Schindler disease characterized by infantile onset of neuroaxonal dystrophy that has material basis in homozygous or compound heterozygous mutation in the NAGA gene on chromosome 22q13.2.

Genes annotated directly (1):
- NAGA (alpha-N-acetylgalactosaminidase): EXP from CTD PMID:19683538; IAGP from ClinVar; IAGP from OMIM; 6 more

Identifier: DOID:0112318
Synonyms: Alpha-Galactosidase B Deficiency; Alpha-Galnac Deficiency, Schindler Type; Alpha-N-acetylgalactosaminidase deficiency, type 1; Alpha-N-Acetylgalactosaminidase Deficiency, Type I; Angiokeratoma Corporis Diffusum-Glycopeptiduria; Galb Deficiency
Parent terms: is a Schindler disease; is a neuroaxonal dystrophy
